Organism: Homo sapiens
Source: Harmonizome dataset GO Biological Process Annotations 2023
Set type: biological process
Association: gene-biological process associations from curated gene annotations
Measurement: association by literature curation

Genes (144):
PLK1 TNIP1 PINK1 NTRK3 MRE11 PRIM2 AXL DCUN1D2 ERBB3 ARRDC4 FGFR2 CIMAP3 SERINC5 TNKS APOA1 TCP1 HNRNPD MAP3K4 ERBB4 NBN CTNNB1 CCT4 AGTR1 INSR SORL1
EPHA2 RAD50 BMI1 TIE1 GINS3 APOA2 FGFR4 RFC2 IGF1R TGFB1 POT1 PKIB NEK7 NTRK1 MAPK3 ROR1 RFC3 CD200 PNKP PARN DCUN1D5 PABPN1 FGFR3 HLA-DRB1 ARRDC3
AGT POLG2 MET MST1R ROS1 MYC GINS2 MAPK1 VAC14 PTGES3 TEK KDR GINS4 PCNA MAPKAPK5 MAPK15 AURKB KLF4 DRD4 DKC1 DDR1 ADIPOQ CSRP3 FBXW7 DCUN1D4
UBE2I PDGFRB PDGFRA DSTYK EPHA1 CHTF18 GINS1 MERTK IGF2 RET ZNF622 FLT3 FGFR1 DDR2 GSK3A PARM1 INSRR XRCC5 TREM2 DCUN1D3 ACD NEK2 RYK ROR2 HMBOX1
MAGEA2 EPHB4 CSF1R EGFR PLAAT4 TRIB3 GRHL2 NTRK2 ERBB2 MUSK APOE HSP90AA1 DSCC1 HSP90AB1 RFC4 FLT4 CD4 DCUN1D1 SERINC1 ZNF16 CHTF8 TSPO GREM1 ALK MAP2K7
FLT1 UBE2L3 PIN1 APOA4 CCT2 UBE2N TOPORS MAGEC2 RPS2 HNRNPA2B1 RFC5 PRKCQ NVL LTK CHRNA7 WRAP53 CD74 TYRO3 AXIN1

Gene list: positive regulation of transferase activity
Any process that activates or increases the frequency, rate or extent of transferase activity, the catalysis of the transfer of a group, e.g. a methyl group, glycosyl group, acyl group, phosphorus-containing, or other groups, from a donor compound to an acceptor. (Gene Ontology, GO_0051347)
Link: http://amigo.geneontology.org/amigo/term/GO_0051347
